# antennal lobe projection neuron

Organism: Drosophila melanogaster
Source: FlyBase phenotype annotations (phenotypic class, or the anatomical structure affected)

Interneuron whose dendrite innervates the antennal lobe (larval or adult) and whose axon innervates some higher brain center (generally the mushroom body calyx and/or lateral horn).

Genes whose perturbation gives this phenotype (3):
- Strip (Striatin interacting protein): Strip<dogi> (somatic clone) PMID:25312435
- Prosap (prosap): Prosap<8k> (larval stage) PMID:29074576; Prosap<D101> PMID:29074576
- Atg1 (Autophagy-related 1): Atg1<3> (somatic clone) PMID:21589871

Further genes annotated to more specific terms (49):
acj6, AGO1, Atx2, babo, Bap55, brm, caps, Chi, chinmo, ct, D, Dcr-1, dom, drl, drosha, Dscam1, E(Pc), ems, Fili, GlnRS, GlyRS, Gr28b, HDAC1, Lim1, lola,
Lrp4, lwr, meigo, N, nub, pasha, pros, Rab5, SMC1, Snr1, spdo, sqz, Su(H), Sumo, Tbcb, Tbcd, tko, Toll-6, trn, TrpRS, tup, usp, velo, Wnt5

Identifier: FBbt:00007422
Synonyms: ALPN
Parent terms: is a projection neuron
Child terms with annotated genes: uniglomerular antennal lobe projection neuron (39); multiglomerular antennal lobe projection neuron (1); unilateral antennal lobe projection neuron (8); bilateral antennal lobe projection neuron (1); antennal lobe projection neuron to mushroom body (34); adult antennal lobe projection neuron (50); antennal lobe projection neuron adPN (31); antennal lobe projection neuron vPN (6); antennal lobe projection neuron of ALl1 lineage (16)
